Organism: Homo sapiens
Source: Enrichr library ARCHS4 Kinases Coexp
Set type: genes whose expression correlates most with the named gene across public RNA-seq samples
Resource: http://amp.pharm.mssm.edu/archs4

Genes (299):
IGLC1, CD247, FNBP1, PRF1, P2RY10, PRMT2IP, ACAP1, IRF4, GIMAP1-GIMAP5, NCR3, IVNS1ABP, SEMA4D, GIMAP6, SYNGR2, OTUD5, TRAV12-3, C16orf54, RGS16, TNFRSF17, SEPTIN6, CORO1A, TMC6, PSMB8, KLRK1, ACTBP6,
NLRC5, TRAC, TXNDC5, CLEC2D, CSK, TRAV20, GIMAP5, IKZF1, P2RY8, SIPA1, GPR15, RP11-1094M14.8, CORO7, LSP1, CD48, TRBV9, KLRC1, CYBA, IRF1, CYTIP, PIM1, VAV1, CD6, PVRIG, GRK6,
PRKD2, GPSM3, PRKCH, JAK3, TNFAIP3, SASH3, SEMA4A, WIPF1, SH2D2A, TNFRSF8, ARHGAP45, FCER2, TAP2, PTPRC, MKNK2, FMNL1, APOL3, SH3BP1, BTN3A3, PTK2B, MAT2B, DENND1C, TRDC, CR2, ARHGAP25,
AKNA, LAPTM5, PSMB9, JAML, STK17B, DUSP2, CD22, PSTPIP1, CARMIL2, IKZF3, HLA-A, TRBC1, XXBAC-BPG246D15.9, HCLS1, CYTH1, CD5, WAS, ARID3B, GPRC5D, LIMD2, HAPLN3, CCM2, MZB1, CNN2, ICAM3,
PHYKPL, LTB, ARHGAP9, UCP2, HLA-H, CD70, GBP2, IL2RG, RGS14, PFN1, CXCR6, FXYD5, PRR13, KIAA0040, SYVN1, MAP4K1, CD28, RBM38, IFI16, HLA-E, GRK2, ARHGAP4, DOCK2, ZNF740, ARHGEF1,
PPP1CA, TXNDC11, CCDC88C, CD2, HLA-DRB1, SP140, KLRB1, LY9, CD7, IL21R, CCR7, NFKBIA, TRAF1, CD27, APOBEC3G, NUP210, IL32, CD79A, IL16, GMIP, TRAV16, SKAP1, TRABD, STAT6, BTLA,
PARVG, KLF13, OAZ1, IGLL5, TRADD, BCL2L11, SELPLG, TMC8, TFEB, IGLV2-11, IL4I1, PTPRCAP, TBC1D10C, ITK, GIMAP7, GMFG, LY75, BTG1, CCDC69, SELL, PPP1R16B, DEF6, CST7, CD3D, CARD11,
UBALD2, HLA-DOA, CYBC1, DUSP5, TRBV3-1, ARID5A, ARHGAP30, TAP1, RELB, TYK2, DOCK8, IFNAR2, CXCR4, NCF1C, GNLY, TRBV21-1, PBXIP1, CD300LF, RASSF5, FCRL4, ZAP70, S1PR4, PTPN7, SLFN13, LIME1,
THEMIS, SHKBP1, TRAF3IP3, RPS6KA1, IL2RB, ICOS, LCP2, SNX20, PASK, SLC38A5, PSMB10, IL27RA, AD000671.6, TRAV38-2DV8, PIK3CD, NFKB2, WNT10A, LCP1, MOB3A, ADAM8, TSC22D3, IGLC2, BATF, TNFRSF14, ITGAL,
IL7R, IRF9, RCSD1, ISCU, SMAP2, SIT1, CD52, TRAV23DV6, PSME2, CTSW, CXCR5, CDC42SE1, ZBTB32, LAT, TNFRSF18, DAZAP2, GPR174, CD53, STXBP2, B2M, IGLV2-14, RGS1, NCR2, SEPTIN1, GRAP,
DERL3, HLA-B, EDEM1, IL6R, RASAL3, ARHGDIB, CD3E, IL10RA, PTPN6, TRBC2, TRBV24-1, CCR6, GPR55, MSL3, BTG2, ZFP36, RP11-564A8.8, CCDC88B, ABCA7, FCMR, ISG20, RUNX3, JCHAIN, ERN1, TAGAP,
ATP2A3, LCK, APOBEC3C, NKG7, CD37, FGD3, TBC1D27P, APBB1IP, LPXN, MYO1G, PSD4, RASGRP2, MFNG, PTPN22, ETS1, BTN3A1, TAPBPL, RAC2, TNFRSF13B, INPP5D, TNFSF11, IRF3, CCL5, PIK3IP1

Gene set: PIM2 human kinase ARCHS4 coexpression
